5q22 microdeletion syndrome
Homo sapiens, Orphanet rare diseases and associated genes

Identifier: ORPHA:261584
Parent terms: is a Partial deletion of the long arm of chromosome 5 syndrome; is a Multiple congenital anomalies/dysmorphic syndrome-intellectual disability; is a Intestinal polyposis syndrome; is a Genetic multiple congenital anomalies/dysmorphic syndrome-intellectual disability

Associated genes (1):
- APC (APC regulator of Wnt signaling pathway): role in the phenotype, PMID:20301519
